# JEKO-1

Organism: Homo sapiens
Source: Harmonizome dataset COSMIC Cell Line Gene Mutation Profiles
Set type: cell line
Association: gene-cell line associations by mutation of gene in cell line
Measurement: gene mutation by data aggregation

Genes (520):
CST9LP1 MAP3K4 PHF12 ZNF574 TCF3 SEMA6A PRC1 SON KRT81 RTEL1 PATJ GALC PCDHA4 HERC4 ITGA10 MACF1 PRDM4 GPRC5C GLRA1 PSTPIP1 TMPRSS2 PER3 OTOGL COL6A3 ZNF462
KLC2 MRPL46 TENM1 TOGARAM1 PCDHB8 MMP26 PCDHGA3 ZNF546 OR11G2 TRIOBP NPC1L1 PFKP ZRANB3 PCDHGB4 MAP3K15 MUC16 NHS BCORL1 CA12 VCAN DET1 OSBP CHD7 CFAP43 BAP1
ATAD5 C6 STIM1 ZFAT RCOR1 PATE2 FSTL5 PDS5B DDX12P SERAC1 MDS2 ZHX3 OSCP1 DNAJC12 DPT TTN PLAUR PPP1R16B D2HGDH TSPAN11 GJA8 HEATR1 SYNM PTCH2 GALNT15
ACKR5 MPPE1 RB1 UGT2A1 OR51I2 VDAC2 DENND1A TRIM60 SLC26A9 KCNU1 GPR137C KRTAP1-1 SIPA1L3 HS3ST1 EGFLAM STAG1 SGSH COL24A1 ARIH2 CIAO1 SLC6A9 ADAMTSL1 SATL1 DNAJC2 MSANTD1
MRPS9 MKI67 CNTNAP5 DEPDC1B CCNA1 DCUN1D4 CPLX4 AHNAK2 OR4F6 ROM1 SEZ6L SEMA4C PLAAT4 MCCC2 PCDHGC5 IL15 XAF1 GSDMA CNP ITPR2 SHLD2 NUBP1 CHRNG CEP170B ANKRD17
CTNNA2 LRP1B SP1 RP1L1 MYO3B FGD5 ANO5 PTGIS ANO4 ING3 PRSS12 TMC7 TKFC TRPM1 FIBCD1 ERP29 ZSCAN5B VWA5B1 SIPA1L2 SEC24B POU4F2 TGM1 RFX4 PLOD3 FLG2
PCDHB6 PANK4 SLC4A3 CCDC90B CDH5 PPP2R2C NYNRIN CBS TLL1 NIPBL PLXNA3 ALPI MAP3K19 GPATCH1 TRPM2 NTHL1 POLRMT CREBZF MBD5 RGPD3 SLC6A17 RPN2 RCAN2 NUP37 ALG12
GP5 WDSUB1 NDST3 PREX1 GOLGB1 INS-IGF2 LYPLAL1 ACTN2 ACTN3 MEGF11 GRM3 TRPM3 BMP2K EIF3A MTUS1 IRAG2 PCDHGA11 MAN1C1 KRTAP4-6 MYH2 ZNF765 TP53 CSH1 VPS13D PCDHGA8
MRO HELZ2 BTBD16 TAF6 KCNJ13 PTPN6 GLT8D2 MCM3AP NHLRC2 MICALL1 SLX4 MMRN2 PCDHGA5 OR2D3 PCDHGA6 KIAA1671 PCDHGA12 BMAL1 PEX7 PCDHGA10 TRAT1 EVC DDX1 TRPC3 TDRD9
FNDC1 LRFN2 DAPK2 GYS1 CCSER1 ASPM PHRF1 GIGYF1 ACAD9 NPM1 LAMA1 PPP1R13B FLCN BCL9L ABCA6 PROS1 LDB2 GPATCH4 ARHGEF33 PLAC1 HYDIN BRCA1 TRPM6 SYNE2 NDST4
USP28 UNC5C XPO6 HSPA6 ADGRG4 POT1 LRCH2 NELFCD LLGL2 YIPF7 PCDHGC3 SRGAP1 PDE4DIP RSPH6A ZBTB7C PCDHGB6 KMT2C ANAPC5 DLAT KIF4B PAQR6 EDNRA SCAMP2 MED12 SNAP29
H1-5 CPNE5 RND3 PCDHGA7 FGF17 USO1 ZNF502 BCOR LGR6 ERCC6 PLAU PCDHB7 STOML1 TRPM5 FTSJ3 MUC4 GRIA3 LRRIQ3 PCDH17 TAPBP ZNF98 PATZ1 CACNA1B ADGRA1 ABCB8
DONSON TLN2 STXBP2 MRPL27 TERT MUC5B KLF11 FAN1 DNASE2B OPN1LW PPM1A IDE GPRASP1 UGT2B11 CASP12 UFSP2 KMT2D NT5E SATB1 ENPP7 OR2AG2 ATP2B3 PREP PKD2L1 RPL3L
PRPF40B PCDHGA1 TRIB3 DELEC1 KRTAP22-1 MX1 PDZD2 HNRNPH2 GPRIN3 PLEKHH1 ZNF608 PCDHGB3 GPR101 STRN ADAMTS19 FGF19 RNF150 TBC1D9 LDHA B4GALT6 KCNG4 PCDHG@ TMEM132C LCORL SBF2
CD14 LMO7 EDEM1 CHEK2 ANKFY1 RADIL PCDHGB1 OBI1 TTLL4 ASAP2 PAAF1 IL18R1 MFSD11 ATRX LRRC4B OBSL1 CD5L PCDHGB7 LEKR1 FANCD2 FGF14 QRICH1 OR6B3 ZNF804B NUP210
DCST2 PCDHA5 CNTN6 SLC43A1 GYPB ANKRD35 ACTN1 GYPA PLAGL2 AXIN2 MAVS PTCD1 TYW2 IGSF3 CUBN ACACB OSBPL6 ZNF10 N4BP3 ADGRV1 CTSO FUBP3 MPDZ RBFA NDUFV1
NIN USP7 FRG2C TEX13B MUC5AC CHSY3 PCOLCE2 PASK EPHB2 CD44 OBSCN WNK4 SFTPA2 PIWIL3 HPS4 MYO5B NAP1L2 CELF2 PCDHB3 PCDHGA4 ZNF583 DPP8 CDK14 FXYD4 SLC4A2
PLAG1 TRIM33 OPA3 CDCP2 PCDH18 ANKRD26 SLC38A11 SEPTIN4 NINL MYH7B RNF213 DDHD2 RETSAT CEP131 LHCGR PCDHGA9 VPS13C NEK11 CCDC142 ARHGAP36 KIF21B MEFV PCDHGC4 PTPRB MON1A
ANKRD36C PCDHGB2 HEATR6 PCDHAC1 SLC16A5 TSHZ2 PCDHB2 TSC2 ERCC2 SLC34A3 CDH10 FER1L6 FAM3D BANP YAP1 KNDC1 SHROOM3 ATP8B4 MORC3 SLC22A24 CDKAL1 GRIN3B PIP5K1C CLNS1A RUBCN
BCS1L EPCAM TEAD3 THADA KMT2E GLUD2 CEP128 ARHGEF40 MLH3 ABCA7 MCM10 DCLRE1A PLA2G4D ATR CARMIL3 DNAJC13 FLNB TRAK2 MROH2B MROH2A AMDHD1 CLU STAU1 TACR3 ADCY8
ARL5C NBAS PCDHA6 AKAP6 LAMA5 LAMA3 AKR1B15 SEC16B ADCY10 POC5 ITPK1 TCEAL4 USP25 ANK2 MAP4 TGM6 TAS2R60 DOP1B WDFY4 AFAP1L1
